# initial mitotic spindle pole body separation

Organism: Candidozyma auris
Source: Gene Ontology annotations
Aspect: biological process
Evidence codes: IEA electronic annotation

The release of duplicated mitotic spindle pole bodies (SPBs) that begins with the nucleation of microtubules from each SPB within the nucleus, leading to V-shaped spindle microtubules. Interpolar microtubules that elongate from each pole are interconnected, forming overlapping microtubules. Capturing and antiparallel sliding apart of microtubules promotes the initial separation of the SPB.

Genes annotated directly (1):
- B9J08_002064: acts upstream of or within, IEA

Identifier: GO:0000073
Parent terms: is a spindle pole body separation; is a mitotic cell cycle process; part of mitotic spindle formation (spindle phase one); part of mitotic spindle pole body organization
